oculopharyngodistal myopathy 1
Mus musculus, Alliance of Genome Resources disease annotations

An oculopharyngodistal myopathy that is characterized by adult-onset ptosis, external ophthalmoplegia, facial muscle weakness, distal limb muscle weakness and atrophy, and pharyngeal involvement, resulting in dysphagia and dysarthria, and that has material basis in heterozygous trinucleotide repeat expansion (CGG) in the 5-prime untranslated region of the LRP12 gene on chromosome 8q22.

Identifier: DOID:0081297
Synonyms: OPDM1
Parent terms: is a autosomal dominant disease; is a oculopharyngodistal myopathy
Evidence codes: IEA electronic annotation

Associated genes (1):
- Lrp12 (low density lipoprotein-related protein 12): implicated via orthology, IEA based on LRP12 (Hsa)
